protein-losing enteropathy
Danio rerio, Alliance of Genome Resources disease annotations

Pathological conditions in the INTESTINES that are characterized by the gastrointestinal loss of serum proteins, including SERUM ALBUMIN; IMMUNOGLOBULINS; and at times LYMPHOCYTES. Severe condition can result in HYPOGAMMAGLOBULINEMIA or LYMPHOPENIA. Protein-losing enteropathies are associated with a number of diseases including INTESTINAL LYMPHANGIECTASIS; WHIPPLE'S DISEASE; and NEOPLASMS of the SMALL INTESTINE.

Identifier: DOID:10611
Synonyms: CD55-RELATED CONDITION; CHAPLE; COMPLEMENT HYPERACTIVATION, ANGIOPATHIC THROMBOSIS, AND PROTEIN-LOSING ENTEROPATHY; COMPLEMENT HYPERACTIVATION-ANGIOPATHIC THROMBOSIS-PROTEIN-LOSING ENTEROPATHY SYNDROME; Exudative Enteropathies; Exudative Enteropathy
Parent terms: is a intestinal disease
Evidence codes: IEA electronic annotation

Associated genes (4):
- im:7151449 (im:7151449): implicated via orthology, IEA based on CD55 (Hsa)
- rca2.1 (regulator of complement activation group 2 gene 1): implicated via orthology, IEA based on CD55 (Hsa)
- rca2.2 (regulator of complement activation group 2 gene 2): implicated via orthology, IEA based on CD55 (Hsa)
- si:ch73-217n20.1 (si:ch73-217n20.1): implicated via orthology, IEA based on CD55 (Hsa)
